vibrissa hair
Mus musculus, Alliance of Genome Resources curated wild-type expression

Identifier: EMAPA:26747
Parent terms: is a hair; part of vibrissa
Aspect: anatomical structure

Genes expressed here (4):
- Ep300 (E1A binding protein p300): (TS26, immunohistochemistry) PMID:10610021
- Scube3 (signal peptide, CUB domain, EGF-like 3): (TS22, knock-in reporter) PMID:20957652
- Crebbp (CREB binding protein): (TS26, immunohistochemistry) PMID:10610021
- Lhx2 (LIM homeobox protein 2): (TS24, immunohistochemistry) PMID:22115758; (TS26, immunohistochemistry) PMID:22115758
